Organism: Mus musculus
Source: MSigDB 2026.2.Mm, Mammalian Phenotype Ontology

Members (218):
Esrrg, Prmt3, Masp1, Tomm5, Serpina10, Meg3, Cpeb4, Dcun1d1, Igf2r, Klf3, F2r, Kdm3b, Elavl2, Colq, Wdr11, Hoxb4, Fut8, Clic4, Cyp11a1, Clptm1l, Zc4h2, Ash1l, Gabra2, Smarca4, Krt14,
Creb1, Slitrk1, Avil, Gldc, Gnptab, Creb3, Ptk2, Ccn3, Trim21, Inpp5a, Camk2a, Adam17, Atm, Cftr, Rhobtb3, Chd2, Prss8, Ntan1, Igf1, Syne1, Ebp, Dnm3os, Pmp22, Orai1, Kcmf1,
Ndrg2, Tlx2, Mettl23, Tyr, Kcnj8, B3gnt5, Col7a1, Szt2, Gt(ROSA)26Sor, Nfatc3, Slco3a1, Mta2, Lztr1, Pdlim5, Ptger4, Ntf3, Nfe2, Trp53, Idua, Plagl1, Kit, Nos2, Mcph1, Ifih1, Cby1,
Tmco1, Magoh, Gapdh, Plaa, Id2, Edn2, Glg1, Col4a3, Zfp42, Zfp36l3, Tal1, Zmpste24, Synj1, Itsn1, Sav1, Hoxc13, Mmut, Col5a2, Tsix, Cap2, Traf6, Apaf1, Npr2, Brca1, Aebp1,
Mitf, Ryr2, Smpd3, Zcchc8, Bmp2, Gimap5, Srrm4, Gba1, Slc4a1, Herc1, Msh2, Lhx3, Drg2, Slc33a1, Baiap2, Uox, Lgr4, Ppargc1b, Selenop, Hdac2, Tnnt2, Hes7, Pou1f1, Cntnap1, Drc1,
Prox1, Git1, Nos1, Ppm1l, Flnb, Grid2, Arv1, Lncpint, Ackr3, Ranbp9, Lpin1, Supv3l1, Clta, Rem2, Dact1, Gdf3, Pgam5, Cacna2d2, Pclo, Nos3, Rtl1, Agpat2, Ggnbp2, Alkbh1, Gata2,
Gmnc, Lfng, Stxbp5, Spns2, Grn, Cacna1a, Adamts10, Hyal2, Gata1, Fancl, Dab1, Rsph9, Coil, Ddr2, Rigi, Eif3c, Vegfa, Abcc9, Fgfr3, Sp6, Clmp, Igf2bp1, Ache, Sirt1, Kitl,
Percc1, Ehmt1, Rbm47, Sema3a, Myl1, Fbxw8, Cnr1, Elp1, Ptgs2, Atf5, Wwox, Nlrp3, Scn4a, Ace, Brca2, Foxb1, Crim1, Meox2, Rarg, Egln3, Hs6st1, Ndn, Daam1, Nono, Tnfaip8l2,
Clcn7, Mcidas, Nr3c1, Asap1, Lmna, Srebf1, Abl1, Gap43, Myh10, Ptpn11, Reln, Rai1, Far1, Myo10, Pex1, Snx10, Gnas, Pgap1

Gene set: MP_DECREASED_SURVIVOR_RATE
a smaller percentage of organisms than expected survive to adulthood and have a lifespan similar to controls
Exact source: MP:0008770
